Organism: Homo sapiens
Source: Enrichr library MAGNET 2023
Set type: genes differentially expressed in disease samples or models against controls
Resource: https://magnet-winterlab.herokuapp.com/

Genes (28):
CCRL2, HCAR2, ARID5B, SRGN, CXCL2, IL1RN, IL1B, IRGM, LCN2, IGSF6, IRAK3, GBP2, IL1R2, SLFN5, AOAH, CCL4, CD274, BASP1, CLEC4E, CCL3, S100A9, FMNL2, RNF213, ACOD1, GADD45A,
FYB1, CSF3R, S100A8

Set: Recruited AM Day 3 #2 4 Mould Et Al. 2019
